cystic duct
Mus musculus, Alliance of Genome Resources curated wild-type expression

Identifier: EMAPA:16841
Parent terms: is a extrahepatic bile duct
Aspect: anatomical structure

Genes expressed here (6):
- Abcb10 (ATP-binding cassette, sub-family B member 10): (TS21, RNA in situ) PMID:10835348
- Cxcr4 (C-X-C motif chemokine receptor 4): (TS20, RNA in situ) PMID:10479460
- Hes1 (hes family bHLH transcription factor 1): (TS21, RNA in situ) PMID:14702043; (TS19, RNA in situ) PMID:14702043
- Hhex (hematopoietically expressed homeobox): (TS17, immunohistochemistry) PMID:17580084
- Pdx1 (pancreatic and duodenal homeobox 1): (TS20, knock-in reporter) PMID:18294628; (TS23, knock-in reporter) PMID:18294628; 2 more
- Sox17 (SRY (sex determining region Y)-box 17): (TS22, knock-in reporter) PMID:38862768
